PTPN11 (Homo sapiens): relations recorded in MSigDB transcription factor motif sets

PTPN11 has its expression controlled by ETS1; ETS2; TEAD1.